Organism: Homo sapiens
Source: ChEA3 tissue library, osteoblast
Content: genes co-expressed with the factor in samples of this tissue

Co-expressed genes (300):
MED17 ZNF184 GRPEL2 PARG ZNF551 ZNF613 CDC42 DCP2 MIER3 CAND1 ZNF286A RO60 ZNF14 ZNF484 MSH3 TET2 ASB7 KLHL8 COP1 USP15 ZBTB6 OTULIN GDI2 ZSCAN12 MYNN
RLF CSNK1G3 GNAI3 CCNT1 RBM27 ARPP19 SLC30A6 RSBN1 RBM45 ITCH METTL25 CRNKL1 UBE2W ZNF644 FZD3 FASTKD2 REST ZKSCAN2 NUP133 MTAP PAFAH1B2 SMARCAD1 RICTOR MCPH1 SMAD5
ZNF552 ABHD17B KDM5B ZNF322 LYSMD1 WNK3 TARS1 ARMC8 RBBP5 LTN1 IFT70B KLHL28 TRIM23 PWWP2A RNGTT RDH11 RP11-701H24.9 ZNF518B GZF1 PPP4R1 BACH1 ZCCHC7 CLASP2 FBXO28 CDC40
CDC42SE2 LINS1 RIF1 PIBF1 SLC39A9 ARL5B OPA1 RLIM GNA13 ZNF35 CPSF2 ASTE1 ZNF776 IPO5 DIS3 C3orf38 SHLD2 CNOT2 KDM5A CUL5 TOMM70 CMTM6 MIB1 ZNF586 COPB1
ZSCAN31 ZNF845 ZMYM2 ZNF254 MSANTD4 RMP64 AGTPBP1 ATF2 NCBP1 SEC22A HBS1L ORC5 PLEKHF2 VPS35 ZNF678 ZNF649 POT1 ZFP30 CUL2 CHD1 TET1 PAPOLG ATAD2B ZBTB33 FRS2
S100PBP PPP4R2 TMTC3 FAM114A2 NBAS RAPGEF6 NPAT ZBTB35 UBE3A ZNF709 RANBP6 CDYL USP22 FBXO38 ZNF221 TAF1B FBXO34 SPICE1 ATL3 GJA1 MED13 ZNF555 CSNK1A1 GAN TOPORS
PTAR1 CEP120 ZSCAN20 TAS2R14 ARID2 HAPSTR1 TRMT5 BRWD1 TRIM13 ZNF564 CCDC150P1 KIAA1586 CTDSPL2 RAP2A ZNF24 MKRN2 TMX2P1 TMED2 WDR89 GAPVD1 RALGAPA1P1 ZSCAN23 ALG10B MRPS31P4 TAS2R31
SDE2 USP37 ZNF805 N4BP2 THUMPD1 ARMC1 ZNF148 BFAR NANOGP5 ZNF624 BLID RNF2 ALMS1 NAA25 TLK2 REPS1 CCDC7 FBXW11 GTF3C4 SMAD1 ASAH2B ZZZ3 HSPA13 ZNF16 MAPK8
FRYL LNX2 KRABD2 ZNF823 FOXN2 LCOR RP11-484L7.2 BTF3L4 UBR1 NOL10 PCDHGB9P NRIP1 CFL1P3 GDAP2 WDR36 RP11-113D6.10 TMEM33 ZNF292 CHD9 VIPAS39 ASCC3 TAF4B ZFP1 SETD3 DENND1B
LEMD3 MTHFD2 SETMAR ARL5A CASP8AP2 ZNF770 PDCL ZKSCAN5 ZNF250 TAF2 SRFBP1 AC092835.2 ZMYM4 EPC1 ZNF813 FOXP1 GPATCH2 RP11-22B10.3 RP11-423E7.1 RP11-1415C14.3 KRT18P31 SENP5 ZNF480 TTC21B CEP350
DCUN1D4 NAA35 DDX52 ZBTB10 MGA GNRHR ZNF485 PPP6R3 ZNF451 MTMR6 ZNF780A CHM YEATS2 PMS2 ATP1B1P1 MICU3 ZSCAN2 NCOA4 BIRC6 TMED8 HNRNPLL USP45 RP11-124L9.1 CAMSAP1 RP11-98J23.2
ZNF407 RP11-506H20.2 PHF6 ZBTB41 TRUB1 XPO4 EAF1 LARS1 SMG1P4 OR7E13P ZBTB11 KALRN RP11-631M6.3 BAG5 AC000367.1 TNKS2 RPL9P16 BCAT1 LRRC58 KLHL11 PANK3 AGPS TRAF3IP3 ACTR8 RIMBP3

Transcription factor: ZNF627 (zinc finger protein 627)
